microRNA set: rno00830 Retinol metabolism
Species: Rattus norvegicus
Database: miEAA, miRWalk Pathways mature

microRNAs (2):
- rno-miR-126a-3p
- rno-miR-126a-5p
